# GALNT14

Organism: Homo sapiens
Source: Harmonizome dataset Pathway Commons Protein-Protein Interactions
Set type: interacting protein
Association: protein-protein associations from low-throughput or high-throughput protein-protein interaction data
Measurement: association by data aggregation

polypeptide N-acetylgalactosaminyltransferase 14. This gene encodes a Golgi protein which is a member of the polypeptide N-acetylgalactosaminyltransferase (ppGalNAc-Ts) protein family. These enzymes catalyze the transfer of N-acetyl-D-galactosamine (GalNAc) to the hydroxyl groups on serines and threonines in target peptides. The encoded protein has been shown to transfer GalNAc to large proteins like mucins. Multiple transcript variants encoding different isoforms have been found for this gene. [provided by RefSeq, Dec 2011] (NCBI Entrez Gene Database, 79623)

Genes (18):
MUC1, MUC12, MUC13, MUC15, MUC16, MUC17, MUC19, MUC2, MUC20, MUC21, MUC3A, MUC3B, MUC4, MUC5AC, MUC5B, MUC6, MUC7, MUCL1

Link: http://www.ncbi.nlm.nih.gov/gene/79623
